Organism: Homo sapiens
Source: Harmonizome dataset GO Biological Process Annotations 2025
Set type: biological process
Association: gene-biological process associations from curated gene annotations
Measurement: association by literature curation

Genes (5):
- MOCS1 (molybdenum cofactor synthesis 1)
- MOCOS (molybdenum cofactor sulfurase)
- GPHN (gephyrin)
- MOCS3 (molybdenum cofactor synthesis 3)
- MOCS2 (molybdenum cofactor synthesis 2)

Set: molybdopterin cofactor biosynthetic process
The chemical reactions and pathways resulting in the formation of the molybdopterin cofactor (Moco), essential for the catalytic activity of some enzymes, e.g. sulfite oxidase, xanthine dehydrogenase, and aldehyde oxidase. The cofactor consists of a mononuclear molybdenum (Mo-molybdopterin) or tungsten ion (W-molybdopterin) coordinated by one or two molybdopterin ligands. (Gene Ontology, GO_0032324)
Link: http://amigo.geneontology.org/amigo/term/GO:0032324
